neuron projection guidance
Homo sapiens, miEAA, miRPathDB GO Biological process mature

microRNAs (17):
- hsa-miR-128-3p
- hsa-miR-135a-5p
- hsa-miR-145-5p
- hsa-miR-203a-3p
- hsa-miR-448
- hsa-miR-205-5p
- hsa-miR-490-5p
- hsa-miR-1-3p
- hsa-miR-199a-5p
- hsa-miR-200a-3p
- hsa-miR-206
- hsa-miR-126-3p
- hsa-miR-22-3p
- hsa-miR-218-5p
- hsa-miR-6818-5p
- hsa-miR-200c-3p
- hsa-miR-196b-3p
